Organism: Mus musculus
Source: Mouse Genome Informatics, Mammalian Phenotype annotations of single-gene genotypes
Further genes annotated only to more specific terms: 327

Genes whose perturbation gives this phenotype (65):
- Rnf149 (ring finger protein 149): Rnf149<em1Staa>/Rnf149<em1Staa> PMID:37031316
- Tob1 (transducer of ErbB-2.1): Tob1<tm1Tya>/Tob1<tm1Tya> PMID:11163184
- Muc2 (mucin 2): Muc2<tm1Avel>/Muc2<tm1Avel> PMID:11872843
- Slc26a3 (solute carrier family 26, member 3): Slc26a3<tm1Sole>/Slc26a3<tm1Sole> PMID:17001077
- Nkx3-1 (NK3 homeobox 1): Nkx3-1<tm1Hha>/Nkx3-1<tm1Hha> PMID:10906459
- Mtus1 (mitochondrial tumor suppressor 1): Mtus1<Gt(RRA048)Byg>/Mtus1<Gt(RRA048)Byg> PMID:22200760
- Sptan1 (spectrin alpha, non-erythrocytic 1): Sptan1<Gt(RRQ171)Byg>/Sptan1<Gt(RRQ171)Byg> PMID:22159418
- Eef1e1 (eukaryotic translation elongation factor 1 epsilon 1): Eef1e1<Gt(OST377244)Lex>/Eef1e1<+> PMID:15680327
- Abcb5 (ATP-binding cassette, sub-family B member 5): Abcb5<tm1.2Nyf>/Abcb5<tm1.2Nyf> PMID:25030174
- Krt7 (keratin 7): Krt7<tm1Whim>/Krt7<tm1Whim> PMID:23741325
- Igh-V (immunoglobulin heavy chain variable region): Igh-V<tm1(Igh-Vx24)Hmb>/Igh-V<tm1(Igh-Vx24)Hmb> PMID:10210326
- Dapl1 (death associated protein-like 1): Dapl1<em1Nju>/Dapl1<em1Nju> PMID:28334846
- Camk2a (calcium/calmodulin-dependent protein kinase II alpha): Camk2a<tm1Sva>/Camk2a<+> PMID:18803808
- Apc (APC, WNT signaling pathway regulator): Apc<tm1.1Alew>/Apc<+> PMID:19248780
- Jund (jun D proto-oncogene, AP-1 transcription factor subunit): Jund<tm1Mya>/Jund<tm1Mya> PMID:11106750
- Vgll4 (vestigial like family member 4): Vgll4<tm1b(EUCOMM)Hmgu>/Vgll4<tm1b(EUCOMM)Hmgu> PMID:30789911
- Gcm1 (glial cells missing homolog 1): Gcm1<tm1Jcc>/Gcm1<+> PMID:22275534
- Ptprf (protein tyrosine phosphatase receptor type F): Ptprf<Gt(ST534)Byg>/Ptprf<Gt(ST534)Byg> PMID:16488625
- Gipc1 (GIPC PDZ domain containing family, member 1): Gipc1<Gt(OST93079)Lex>/Gipc1<Gt(OST93079)Lex> PMID:16740480
- Pdgfra (platelet derived growth factor receptor, alpha polypeptide): Pdgfra<tm12.1Sor>/Pdgfra<+> PMID:19217431
- Ltf (lactotransferrin): Ltf<tm1.2Smoc>/Ltf<tm1.2Smoc> PMID:25057912
- Ntn4 (netrin 4): Ntn4<tm1Wjbr>/Ntn4<tm1Wjbr> PMID:22281059
- Gt(ROSA)26Sor (gene trap ROSA 26, Philippe Soriano): Gt(ROSA)26Sor<tm1.1(MYC/ERT2)Gev>/Gt(ROSA)26Sor<tm1.1(MYC/ERT2)Gev> PMID:19061836; Gt(ROSA)26Sor<tm2.1(MYC/ERT)Hsc>/Gt(ROSA)26Sor<+> PMID:15048812
- Barx1 (BarH-like homeobox 1): Barx1<tm1Shiv>/Barx1<tm1Shiv> PMID:22084104
- Sh2b3 (SH2B adaptor protein 3): Sh2b3<tm1Paw>/Sh2b3<tm1Paw> PMID:12070287
- A4gnt (alpha-1,4-N-acetylglucosaminyltransferase): A4gnt<tm1Jnaka>/A4gnt<tm1Jnaka> PMID:22307328
- Pkd1 (polycystin 1, transient receptor potential channel interacting): Pkd1<tm1Shh>/Pkd1<tm1.1Pcha> PMID:23064367
- Pten (phosphatase and tensin homolog): Pten<tm1Engc>/Pten<tm1Engc> PMID:24470394
- Tnf (tumor necrosis factor): Tnf<tm2Gkl>/Tnf<+> PMID:29618659
- En1 (engrailed 1): En1<tm1(Wnt1)Wrst>/En1<+> PMID:15121182
- Serpine2 (serine (or cysteine) peptidase inhibitor, clade E, member 2): Serpine2<tm1Dmn>/Serpine2<tm1Dmn> PMID:17409116
- Krt16 (keratin 16): Krt16<tm1(KOMP)Vlcg>/Krt16<tm1(KOMP)Vlcg> PMID:22336941
- Cyld (CYLD lysine 63 deubiquitinase): Cyld<tm1Ref>/Cyld<tm1Ref> PMID:16713561
- Il6st (interleukin 6 signal transducer): Il6st<tm1Ard>/Il6st<tm1Ard> PMID:11457894
- Rreb1 (ras responsive element binding protein 1): Rreb1<em1Rtpl>/Rreb1<+> PMID:32938917
- Asxl1 (ASXL transcriptional regulator 1): Asxl1<tm1.1Mjxu>/Asxl1<tm1.1Mjxu> PMID:24255920; Asxl1<tm1.1Mjxu>/Asxl1<+> PMID:24255920
- Rbl1 (RB transcriptional corepressor like 1): Rbl1<tm1Mru>/Rbl1<tm1Mru> PMID:9819431
- Mdm2 (MDM2 proto-oncogene): Mdm2<tm1.1Ypz>/Mdm2<tm1.1Ypz> PMID:20832751
- Trp53 (transformation related protein 53): Trp53<tm1Brd>/Trp53<tm1Brd> PMID:16597604; Trp53<tm2.1Tyj>/Trp53<+> PMID:15607980; Trp53<tm3.1Tyj>/Trp53<+> PMID:15607980; 2 more
- Kras (Kras proto-oncogene, GTPase): Kras<tm4.1Bbd>/Kras<tm4.1Bbd> PMID:25359213
- Ednrb (endothelin receptor type B): Ednrb<s-36Pub>/Ednrb<s-36Pub> PMID:17693063
- Galnt1 (polypeptide N-acetylgalactosaminyltransferase 1): Galnt1<tm1.1Jxm>/Galnt1<tm1.1Jxm> PMID:25615642
- Tcf3 (transcription factor 3): Tcf3<tm2Cmu>/Tcf3<tm2Cmu> PMID:16365147
- fpw: fpw/fpw PMID:19513787
- Mapt (microtubule-associated protein tau): Mapt<tm1(MAPT)Vln>/Mapt<tm1(MAPT)Vln> PMID:17341679
- Kdm6b (KDM1 lysine (K)-specific demethylase 6B): Kdm6b<tm1.1Rfw>/Kdm6b<tm1.1Rfw> PMID:23452852
- Pip (prolactin induced protein): Pip<tm1Myal>/Pip<tm1Myal> PMID:20052012
- Rb1 (RB transcriptional corepressor 1): Rb1<tm1Tyj>/Rb1<tm1Tyj> PMID:12498715
- Dstn (destrin): Dstn<corn1>/Dstn<corn1> PMID:8603845
- Cdkn1a (cyclin dependent kinase inhibitor 1A): Cdkn1a<tm1Tyj>/Cdkn1a<tm1Tyj> PMID:22020437
- Abi3bp (ABI family member 3 binding protein): Abi3bp<tm1Tac>/Abi3bp<tm1Tac> PMID:25296984
- Apaf1 (apoptotic peptidase activating factor 1): Apaf1<tm1Mak>/Apaf1<tm1Mak> PMID:9753321
- Agr2 (anterior gradient 2): Agr2<tm1.1Lex>/Agr2<tm1.1Lex> PMID:23209296
- Lztr1 (leucine-zipper-like transcriptional regulator, 1): Lztr1<tm1a(EUCOMM)Wtsi>/Lztr1<+> PMID:30442762
- Ptpn11 (protein tyrosine phosphatase, non-receptor type 11): Ptpn11<tm1Bgn>/Ptpn11<tm1Bgn> PMID:15273746; Ptpn11<tm1Bgn>/Ptpn11<+> PMID:15273746
- Phf14 (PHD finger protein 14): Phf14<tm1Take>/Phf14<tm1Take> PMID:22730381
- Cdc25a (cell division cycle 25A): Cdc25a<m1Rfp>/Cdc25a<m1Rfp> PMID:12411323
- Jdp2 (Jun dimerization protein 2): Jdp2<tm1Kkyo>/Jdp2<tm1Kkyo> PMID:20802531
- Mks1 (MKS transition zone complex subunit 1): Mks1<tm1a(EUCOMM)Wtsi>/Mks1<tm1a(EUCOMM)Wtsi> PMID:23454480
- Ambra1 (autophagy/beclin 1 regulator 1): Ambra1<Gt(pGT1.8geo)1Fcec>/Ambra1<Gt(pGT1.8geo)1Fcec> PMID:17589504
- Ret (ret proto-oncogene): Ret<tm1Jmi>/Ret<tm1Jmi> PMID:11641220
- Vps25 (vacuolar protein sorting 25): Vps25<m1Lis>/Vps25<m1Lis> PMID:25373905
- Ets1 (Ets proto-oncogene 1, transcription factor): Ets1<tm1.1Dds>/Ets1<tm1.1Dds> PMID:17339335
- Ehd4 (EH-domain containing 4): Ehd4<tm1.1Haba>/Ehd4<tm1.1Haba> PMID:20213691
- Col1a1 (collagen, type I, alpha 1): Col1a1<tm1(tetO-Lin28a)Gqda>/Col1a1<+> PMID:20512147

Phenotype: increased cell proliferation
increase in the expansion rate of a cell population by cell division
Identifier: MP:0000351
Parent terms: is a abnormal cell proliferation
Child terms with annotated genes: increased hepatocyte proliferation (16); increased B cell proliferation (70); increased T cell proliferation (116); increased splenocyte proliferation (14); increased keratinocyte proliferation (25); increased mammary gland epithelial cell proliferation (6); increased lung endothelial cell proliferation (2); increased mesenchymal cell proliferation involved in lung development (3); increased fetal cardiomyocyte proliferation (6); increased kidney cell proliferation (18); increased fibroblast proliferation (42); increased pancreatic beta cell proliferation (10); increased CD8-positive, alpha-beta memory T cell proliferation (3); increased hematopoietic stem cell proliferation (9); increased Schwann cell proliferation (4); increased chondrocyte proliferation (4); increased pancreatic alpha cell proliferation (2); increased vascular endothelial cell proliferation (3); increased megakaryocyte progenitor cell proliferation (1); increased osteoblast proliferation (7); increased myoblast proliferation (2); increased granulosa cell proliferation (2); increased skeletal muscle satellite cell proliferation (1); increased Sertoli cell proliferation (3); increased vascular smooth muscle cell proliferation (7)
